Abnormal circulating nitrogen compound concentration
Homo sapiens, Human Phenotype Ontology gene annotations

Any deviation from the normal concentration of nitrogen compound in the blood circulation.

Identifier: HP:0004364
Synonyms: Abnormal nitrogen compound level
Parent terms: is a Abnormal circulating organic compound concentration
Child terms with annotated genes: Azotemia (185); Abnormal circulating porphyrin concentration (10); Abnormal circulating nucleobase concentration (52); Abnormal circulating creatinine concentration (63); Abnormal blood urea nitrogen concentration (25); Abnormal circulating organic amino compound concentration (188); Abnormal circulating neopterin concentration (1); Abnormal circulating biopterin concentration (1); Hypoammonemia (1)
Further genes annotated only to more specific terms: 341

Genes in whose patients this phenotype was looked for and not seen (1):
- UNC13A (unc-13 homolog A): neurodevelopmental disorder with hypotonia, epilepsy, and absent speech (OMIM:621455, 0/1)
